# PMC4342183-dddt-9-1103.pdf-23-ZNF12 ZNF12

Organism: Homo sapiens
Source: Enrichr library Rummagene transcription factors
Set type: gene sets mined from supplementary tables of open-access papers
Resource: https://rummagene.com/

Genes (11):
ZNF557, ZNF561, ZNF445, ZNF558, ZNF426, ZNF148, ZNF652, ZNF266, ZNF25, ZNF35, ZNF562

Study: PMC4342183
